Organism: Rattus norvegicus
Source: Reactome, Enrichment Map gene sets
Note: members projected from human orthologs

Genes (13):
- Fgf10 (fibroblast growth factor 10)
- Fgf17 (fibroblast growth factor 17)
- Fgf18 (fibroblast growth factor 18)
- Fgf2 (fibroblast growth factor 2)
- Fgf22 (fibroblast growth factor 22)
- Fgf23 (fibroblast growth factor 23)
- Fgf3 (fibroblast growth factor 3)
- Fgf4 (fibroblast growth factor 4)
- Fgf5 (fibroblast growth factor 5)
- Fgf8 (fibroblast growth factor 8)
- Fgfrl1 (fibroblast growth factor receptor-like 1)
- Spred1 (sprouty-related, EVH1 domain containing 1)
- Spred2 (sprouty-related, EVH1 domain containing 2)

Pathway: FGFRL1 modulation of FGFR1 signaling
Identifier: R-RNO-5658623.1
